Organism: Xenopus laevis
Source: Xenbase phenotype annotations

Genes whose perturbation gives this phenotype (6):
- bmpr1b.L (bone morphogenetic protein receptor type 1B L homeolog): morpholino injection PMID:26780949
- bmpr1b.S (bone morphogenetic protein receptor type 1B S homeolog): morpholino injection PMID:26780949
- hmgn1.L (high mobility group nucleosome binding domain 1 L homeolog): morpholino injection PMID:34478234
- hmgn1.S (high mobility group nucleosome binding domain 1 S homeolog): morpholino injection PMID:34478234
- rmnd5a.L (required for meiotic nuclear division 5 homolog A L homeolog): morpholino injection PMID:35543155
- rmnd5a.S (required for meiotic nuclear division 5 homolog A S homeolog): morpholino injection PMID:35543155

Phenotype: abnormal ceratohyal morphology
Any unspecified morphological anomaly of the ceratohyal, such as, for example, abnormal shape or colour.
Identifier: XPO:0103204
Synonyms: abnormal morphology of ceratohyal
